# PMC2758611__F6

Organism: Homo sapiens
Source: Harmonizome dataset PFOCR Pathway Figure Associations 2023
Set type: pathway

Schematic presentation of the proposed TGFB signaling alteration that promotes HNSCC in mice (Pathway Figure Optical Character Recognition, )

Genes (7):
HRAS PTEN SMAD2 SMAD3 SMAD4 TGFBR1 TGFBR2

Study: PMC2758611
Link: https://pfocr.wikipathways.org/figures/PMC2758611__F6.html
